Organism: Mus musculus (genes given as human orthologs)
Source: Harmonizome dataset MPO Gene-Phenotype Associations
Set type: phenotype
Association: gene-phenotype associations from phenotyping studies of knockout mice
Measurement: association by various assays depending on phenotype

Genes (7):
- IFRD1 (interferon related developmental regulator 1)
- KY (kyphoscoliosis peptidase)
- NFATC3 (nuclear factor of activated T cells 3)
- PPARGC1A (PPARG coactivator 1 alpha)
- SELENON (selenoprotein N)
- SGCA (sarcoglycan alpha)
- TTN (titin)

Gene list: abnormal soleus weight
anomaly in the weight of the superficial flat broad muscle of the calf that is responsible for plantar flexion of the foot (Mammalian Phenotype Ontology, MP_0020165)
Link: http://www.informatics.jax.org/searches/Phat.cgi?id=MP:0020165
